Gene set: GOBP_DEADENYLATION_DEPENDENT_DECAPPING_OF_NUCLEAR_TRANSCRIBED_MRNA
Species: Mus musculus
Database: MSigDB 2026.2.Mm, GO biological process
Description: deadenylation-dependent decapping of nuclear-transcribed mRNA
Exact source: GO:0000290

Members (14):
Pan3, Cnot7, Fmr1, Caprin1, Lsm1, Patl2, Dcps, Dcp1a, Noct, Patl1, Epha4, Eif4enif1, Dcp1b, Dcp2
